GO0007067 mitosis
Rattus norvegicus, miEAA, miRWalk GO mature

microRNAs (2):
rno-miR-199a-5p, rno-miR-290
